LMO3 (Homo sapiens): relations recorded in curated interaction databases

LMO3 interacts with ABI2 (IntAct/BioGRID) [PMID 32296183]; ACAP1 (IntAct) [PMID 32814053]; ACOT13 (IntAct) [PMID 32814053]; ACTL6B (BioGRID) [PMID 33961781]; ACTMAP (IntAct/BioGRID) [PMID 32296183]; AIMP2 (IntAct/BioGRID/HPRD) [PMID 16189514]; AMIGO1 (IntAct/BioGRID) [PMID 32296183]; AMOTL2 (IntAct/BioGRID) [PMID 32296183]; ANKHD1 (IntAct) [PMID 32814053]; ARHGEF25 (BioGRID) [PMID 33961781]; ARHGEF9 (IntAct) [PMID 32814053]; ARID2 (BioGRID) [PMID 33961781]; ARL6IP4 (IntAct) [PMID 32814053]; ASB1 (IntAct) [PMID 32814053]; AVPI1 (IntAct/BioGRID) [PMID 32296183]; BAAT (IntAct) [PMID 32814053]; BAGE (IntAct) [PMID 32814053]; BANP (IntAct/BioGRID) [PMID 25416956, 31515488, 32296183, 32814053]; BCAS2 (IntAct/BioGRID) [PMID 32296183]; BEND5 (IntAct/BioGRID) [PMID 32296183]; BEND7 (IntAct/BioGRID) [PMID 27107012, 32296183]; BHLHE40 (IntAct/BioGRID) [PMID 32296183]; BLZF1 (IntAct/BioGRID) [PMID 32296183]; BRD7 (BioGRID) [PMID 33961781]; C16orf87 (IntAct) [PMID 32814053].
LMO3 interacts with CARD9 (IntAct/BioGRID) [PMID 32296183]; CARF (IntAct/BioGRID) [PMID 16189514]; CBL (BioGRID) [PMID 36470425]; CBY2 (IntAct/BioGRID) [PMID 25416956, 27107012]; CCDC33 (BioGRID) [PMID 25416956]; CCDC34 (IntAct) [PMID 32814053]; CCDC47 (IntAct) [PMID 32814053]; CCDC74B (IntAct) [PMID 32814053]; CCDC85B (IntAct/BioGRID/HPRD) [PMID 16189514]; CCDC90B (IntAct) [PMID 32814053]; CCSER1 (IntAct/BioGRID) [PMID 32296183]; CDC25C (BioGRID) [PMID 28094252]; CDYL2 (IntAct/BioGRID) [PMID 32296183]; CENPV (IntAct) [PMID 32814053]; CEP170P1 (IntAct/BioGRID) [PMID 16189514]; CEP57 (IntAct/BioGRID) [PMID 32296183]; CEP57L1 (IntAct/BioGRID) [PMID 25416956]; CEP76 (IntAct) [PMID 32814053]; CHCHD3 (IntAct) [PMID 32814053]; CHEK2 (BioGRID) [PMID 28094252]; CIB1 (IntAct) [PMID 32814053]; CPN1 (IntAct) [PMID 32814053]; CTSO (IntAct) [PMID 32814053]; CYSRT1 (IntAct/BioGRID) [PMID 32296183]; DCDC2 (IntAct/BioGRID) [PMID 32296183].
LMO3 interacts with DEXI (IntAct) [PMID 32814053]; DNAAF2 (BioGRID) [PMID 33961781]; DNPH1 (IntAct) [PMID 32814053]; DRD1 (IntAct) [PMID 32814053]; DVL2 (IntAct/BioGRID) [PMID 27107012]; DYRK1A (IntAct) [PMID 35914814]; EIF3E (IntAct) [PMID 32814053]; EPSTI1 (IntAct) [PMID 32814053]; FAM107A (BioGRID) [PMID 33961781]; FAM131C (IntAct/BioGRID) [PMID 25416956]; FBLIM1 (IntAct/BioGRID) [PMID 25416956, 31515488, 32296183]; FOS (IntAct/BioGRID) [PMID 25416956]; FOXP4 (IntAct) [PMID 32814053]; FRMD6 (IntAct) [PMID 32814053]; FSCN2 (IntAct) [PMID 32814053]; GABPB1 (IntAct/BioGRID/HPRD) [PMID 16189514, 32814053]; GGT1 (IntAct) [PMID 32814053]; GMEB2 (IntAct/BioGRID) [PMID 32296183]; GNA14 (IntAct) [PMID 32814053]; GNB5 (IntAct) [PMID 32814053]; GOLGA2 (IntAct/BioGRID) [PMID 27107012, 32296183]; GOLGA6L9 (IntAct/BioGRID) [PMID 32296183]; GPAA1 (IntAct) [PMID 32814053]; GPATCH2L (IntAct/BioGRID) [PMID 32296183, 32814053]; GPR160 (IntAct) [PMID 32814053].
LMO3 interacts with GPRASP2 (IntAct) [PMID 32814053]; GRB10 (IntAct) [PMID 32814053]; H4C1 (IntAct) [PMID 32814053]; H4C11 (IntAct) [PMID 32814053]; H4C12 (IntAct) [PMID 32814053]; H4C13 (IntAct) [PMID 32814053]; H4C14 (IntAct) [PMID 32814053]; H4C15 (IntAct) [PMID 32814053]; H4C16 (IntAct) [PMID 32814053]; H4C2 (IntAct) [PMID 32814053]; H4C3 (IntAct) [PMID 32814053]; H4C4 (IntAct) [PMID 32814053]; H4C5 (IntAct) [PMID 32814053]; H4C6 (IntAct) [PMID 32814053]; H4C8 (IntAct) [PMID 32814053]; H4C9 (IntAct) [PMID 32814053]; HAX1 (IntAct) [PMID 32814053]; HES1 (BioGRID) [PMID 21573214]; HMBOX1 (IntAct/BioGRID) [PMID 32296183]; HNRNPC (IntAct/BioGRID/HPRD) [PMID 16189514]; HNRNPF (IntAct) [PMID 32814053]; HNRNPH1 (IntAct/BioGRID) [PMID 32296183]; HNRNPM (IntAct/BioGRID/HPRD) [PMID 16189514]; HOMEZ (BioGRID) [PMID 32296183]; HOXB13 (IntAct) [PMID 32814053].
LMO3 interacts with HOXC4 (IntAct) [PMID 32814053]; HSF2 (IntAct) [PMID 32814053]; HSPB2 (IntAct/BioGRID) [PMID 32296183]; HSPB2-C11orf52 (BioGRID) [PMID 32296183]; ID2 (IntAct) [PMID 32814053]; IFT43 (IntAct) [PMID 32814053]; IGBP1 (IntAct) [PMID 32814053]; IGFBP3 (IntAct) [PMID 32814053]; IKZF1 (IntAct/BioGRID) [PMID 25416956, 32296183]; IL16 (IntAct/BioGRID) [PMID 32296183]; IL3RA (IntAct) [PMID 32814053]; INCA1 (IntAct/BioGRID) [PMID 32296183]; ISL2 (BioGRID) [PMID 33961781]; ITSN1 (IntAct) [PMID 35914814]; KANK2 (IntAct/BioGRID) [PMID 32296183]; KCTD1 (IntAct/BioGRID) [PMID 25416956, 32296183]; KCTD17 (IntAct) [PMID 32814053]; KIF2A (IntAct/BioGRID) [PMID 32296183]; KLF12 (IntAct) [PMID 32814053]; KRBOX4 (IntAct/BioGRID) [PMID 32296183, 32814053]; KRT31 (IntAct/BioGRID) [PMID 32296183]; KRT38 (IntAct/BioGRID) [PMID 32296183]; KRTAP3-1 (IntAct) [PMID 32814053]; KXD1 (IntAct/BioGRID/HPRD) [PMID 16189514]; LATS1 (BioGRID) [PMID 30219064].
LMO3 interacts with LDB1 (IntAct/BioGRID/HPRD) [PMID 16189514, 20211142, 32296183, 33961781]; LDB2 (IntAct/DIP/BioGRID) [PMID 18330356, 20211142, 32296183]; LHX4 (BioGRID) [PMID 33961781]; LHX5 (IntAct) [PMID 32814053]; LIMS1 (IntAct/BioGRID) [PMID 32296183]; LIPT1 (IntAct) [PMID 32814053]; LMX1B (BioGRID) [PMID 33961781]; LNPK (IntAct/BioGRID) [PMID 32296183]; LPXN (IntAct/BioGRID) [PMID 32296183]; LUM (IntAct) [PMID 32814053]; LZTS1 (IntAct/BioGRID) [PMID 32296183]; LZTS2 (IntAct/BioGRID) [PMID 32296183]; MACIR (IntAct) [PMID 32814053]; MAD1L1 (IntAct/BioGRID) [PMID 32296183]; MAGEH1 (IntAct) [PMID 32814053]; MALSU1 (IntAct/BioGRID) [PMID 32296183]; MAP3K9 (IntAct) [PMID 32814053]; MAPK11 (IntAct) [PMID 32814053]; MBD3 (IntAct/BioGRID) [PMID 32296183]; MBD3L1 (IntAct/BioGRID) [PMID 32296183]; MBIP (IntAct/BioGRID/HPRD) [PMID 16189514]; MDFI (IntAct/BioGRID/HPRD) [PMID 16189514]; MED19 (IntAct) [PMID 32814053]; MEIS3 (IntAct/BioGRID) [PMID 32296183]; MID2 (IntAct/BioGRID) [PMID 32296183].
LMO3 interacts with MN1 (BioGRID) [PMID 33961781]; MNDA (IntAct) [PMID 32814053]; MRPL43 (IntAct) [PMID 32814053]; MTUS2 (IntAct/BioGRID) [PMID 32296183]; MYOG (IntAct/BioGRID) [PMID 32296183]; MYOZ3 (IntAct/BioGRID) [PMID 32296183]; NBPF22P (BioGRID) [PMID 25416956]; NDOR1 (IntAct/BioGRID) [PMID 32296183]; NDUFA5 (IntAct) [PMID 32814053]; NDUFV1 (IntAct) [PMID 32814053]; NFKBID (IntAct/BioGRID) [PMID 32296183]; NHLH2 (HPRD) [PMID 15930276]; NIF3L1 (IntAct/BioGRID) [PMID 32296183]; NTAQ1 (IntAct/BioGRID) [PMID 32296183]; NUTM1 (IntAct/BioGRID) [PMID 25416956, 32296183]; OXA1L (IntAct) [PMID 32814053]; PBRM1 (BioGRID) [PMID 33961781]; PDCD2 (IntAct) [PMID 32814053]; PELO (IntAct/BioGRID) [PMID 32296183, 32814053]; PHC2 (IntAct/BioGRID/HPRD) [PMID 16189514]; PHF10 (BioGRID) [PMID 33961781]; PIAS3 (IntAct) [PMID 32814053]; PIBF1 (HPRD) [PMID 16189514]; PICK1 (IntAct/BioGRID) [PMID 32296183]; PIP4P1 (IntAct) [PMID 32814053].
LMO3 interacts with PLB1 (IntAct) [PMID 32814053]; PNMA1 (IntAct/BioGRID) [PMID 27107012, 32296183]; POLI (IntAct) [PMID 32814053]; POU6F2 (IntAct/BioGRID) [PMID 32296183]; PPP1R13B (IntAct/BioGRID) [PMID 32296183]; PROS1 (IntAct) [PMID 32814053]; PXN (IntAct/BioGRID) [PMID 32296183]; QRICH1 (IntAct/BioGRID) [PMID 32296183]; RABL6 (IntAct) [PMID 32814053]; RALYL (IntAct/BioGRID) [PMID 16189514]; RCC1L (IntAct) [PMID 32814053]; RCN1 (IntAct/BioGRID) [PMID 32296183]; RFC5 (IntAct/BioGRID) [PMID 32296183]; RFX6 (IntAct/BioGRID/HPRD) [PMID 16189514]; RHOBTB1 (IntAct) [PMID 32814053]; RIGI (BioGRID) [PMID 32513696]; RIMS3 (IntAct) [PMID 32814053]; RMND1 (IntAct) [PMID 32814053]; RNF114 (IntAct) [PMID 32814053]; RNF139 (HPRD) [PMID 16189514]; RNF150 (IntAct) [PMID 32814053]; RORA (IntAct/BioGRID/HPRD) [PMID 16713569]; RPL11 (IntAct) [PMID 32814053]; RPL35A (IntAct) [PMID 32814053]; SAMD3 (IntAct/BioGRID) [PMID 25416956].
LMO3 interacts with SDHC (IntAct) [PMID 32814053]; SEPTIN6 (IntAct) [PMID 32814053]; SET (IntAct) [PMID 32814053]; SH2B2 (IntAct/BioGRID) [PMID 32296183]; SHISA6 (IntAct/BioGRID) [PMID 32296183]; SLAIN1 (IntAct/BioGRID) [PMID 32296183]; SNW1 (IntAct) [PMID 32814053]; SNX10 (IntAct) [PMID 32814053]; SNX33 (IntAct) [PMID 32814053]; SOX10 (IntAct) [PMID 32814053]; SP4 (IntAct/BioGRID) [PMID 25416956]; SSBP2 (BioGRID) [PMID 33961781]; SSBP3 (BioGRID) [PMID 33961781]; SSBP4 (BioGRID) [PMID 33961781]; STIM1 (IntAct) [PMID 32814053]; STRN3 (IntAct) [PMID 32814053]; SYNGR3 (IntAct) [PMID 32814053]; TAX1BP1 (IntAct/BioGRID) [PMID 25416956]; TCF4 (IntAct) [PMID 32814053]; TCP10L (IntAct/BioGRID) [PMID 32296183]; TEPSIN (IntAct/BioGRID) [PMID 32296183]; TFAP2B (IntAct) [PMID 32814053]; THAP1 (IntAct/BioGRID) [PMID 32296183]; TMEM121 (IntAct/BioGRID) [PMID 32296183]; TMEM176B (IntAct) [PMID 32814053].
LMO3 interacts with TMEM54 (IntAct) [PMID 32814053]; TMT1A (IntAct) [PMID 32814053]; TPMT (IntAct) [PMID 32814053]; TRAPPC2L (IntAct/BioGRID) [PMID 32296183]; TRIB3 (IntAct/BioGRID) [PMID 32296183]; TRIM23 (IntAct/BioGRID) [PMID 32296183]; TRIM54 (IntAct/BioGRID) [PMID 32296183]; TRIO (BioGRID) [PMID 33961781]; TRMT6 (IntAct) [PMID 32814053]; TSNAX (IntAct) [PMID 32814053]; TUFT1 (IntAct/BioGRID) [PMID 32296183]; UBE3D (BioGRID) [PMID 33961781]; USP38 (IntAct) [PMID 32814053]; USP54 (IntAct/BioGRID) [PMID 32296183]; VAMP3 (IntAct) [PMID 32814053]; VBP1 (IntAct/BioGRID) [PMID 32296183]; VMAC (IntAct/BioGRID) [PMID 32296183]; VNN2 (IntAct) [PMID 32814053]; VPS28 (IntAct/BioGRID) [PMID 32296183]; WASHC1 (BioGRID) [PMID 32296183]; WWOX (IntAct/BioGRID) [PMID 32296183, 32814053]; YWHAE (BioGRID) [PMID 28094252]; ZBTB43 (IntAct/BioGRID/HPRD) [PMID 16189514, 32296183, 33961781]; ZBTB8A (IntAct/BioGRID) [PMID 16189514]; ZBTB8B (IntAct/BioGRID/HPRD) [PMID 16189514, 32296183].
LMO3 interacts with ZC2HC1C (IntAct) [PMID 32814053]; ZFYVE21 (IntAct) [PMID 32814053]; ZIM3 (IntAct/BioGRID) [PMID 32296183]; ZKSCAN8 (IntAct) [PMID 32814053]; ZMYM3 (IntAct) [PMID 32814053]; ZNF143 (IntAct/BioGRID) [PMID 32296183]; ZNF346 (IntAct) [PMID 32814053]; ZNF444 (IntAct) [PMID 32814053]; ZNF526 (IntAct/BioGRID) [PMID 32296183]; ZNF587 (IntAct/BioGRID) [PMID 32296183]; ZNF620 (IntAct/BioGRID) [PMID 32296183]; ZNF641 (IntAct/BioGRID) [PMID 32296183]; ZNF69 (IntAct/BioGRID) [PMID 32296183]; ZNF84 (IntAct/BioGRID) [PMID 32296183]; ZRANB1 (IntAct/BioGRID) [PMID 32296183]; ZSCAN9 (IntAct/BioGRID) [PMID 32296183, 32814053].